PMC9528698-NIHMS1835045-supplement-Supp Table 44 24.Xlsx-Control TTN-Gene TTN
Homo sapiens, Enrichr library Rummagene kinases

Study: PMC9528698
Set type: gene sets mined from supplementary tables of open-access papers
Resource: https://rummagene.com/

Genes (63):
SH3RF3, MB21D2, LILRA4, CCL3L3, EPAS1, GBP2, IL7, BAZ1A, LILRA3, ARL4C, CCL2, CCL18, GBP1, HS3ST2, CHST15, CTSV, CTSL, HIF1A, TFRC, CXCL10, CCL8, CTSB, KIAA1143, EXT1, DOCK10,
ADGRE5, ITGA4, LILRA2, LGMN, FPR2, C7, PLXDC1, LILRB1, ADGRE2, SLC2A14, PLAU, CCR1, THBS1, NAMPT, BASP1, ELAVL4, NEURL2, LILRB5, LILRA6, CR1L, ABLIM3, TNFSF10, CCL3L1, GBP3, FAM234B,
CCL3, LONRF3, LILRB2, NCKAP5, BIRC7, LILRA1, SLC2A3, CR1, FAM20A, SRGN, CEMIP2, FPR3, PLTP
